# negative regulation of type I interferon production

Organism: Canis lupus familiaris
Source: Gene Ontology annotations
Aspect: biological process
Evidence codes: IBA biological aspect of ancestor; IEA electronic annotation

Any process that stops, prevents, or reduces the frequency, rate, or extent of type I interferon production. Type I interferons include the interferon-alpha, beta, delta, episilon, zeta, kappa, tau, and omega gene families.

Genes annotated directly (2):
- GPATCH3 (G-patch domain containing 3): involved in, IEA; IBA
- ILRUN (inflammation and lipid regulator with UBA-like and NBR1-like domains): involved in, IBA; IEA

Genes annotated directly: involved in, IEA (17):
- ATG12 (autophagy related 12)
- ATG5 (autophagy related 5)
- BANF1 (barrier to autointegration nuclear assembly factor 1)
- CTPS1 (CTP synthase 1)
- DDX56 (DEAD-box helicase 56)
- DHX58 (DExH-box helicase 58)
- HAVCR2 (hepatitis A virus cellular receptor 2)
- IFT54 (intraflagellar transport 54)
- KAT8 (lysine acetyltransferase 8)
- KLHL22 (kelch like family member 22)
- MPHOSPH8 (M-phase phosphoprotein 8)
- NPLOC4 (NPL4 homolog, ubiquitin recognition factor)
- RNF125 (ring finger protein 125)
- SIGLEC1 (sialic acid binding Ig like lectin 1)
- TASOR2 (transcription activation suppressor family member 2)
- TRIM27 (tripartite motif containing 27)
- UFD1 (ubiquitin recognition factor in ER associated degradation 1)

Further genes annotated to more specific terms (8):
CACTIN, MORC3, PTPRS, PYCARD, REL, RELB, TRAIP, YY1

Identifier: GO:0032480
Synonyms: down regulation of type I interferon production; down-regulation of type I interferon production; downregulation of type I interferon production; negative regulation of type I IFN production
Parent terms: is a negative regulation of cytokine production; is a regulation of type I interferon production
Regulates: negatively regulates type I interferon production
Child terms with annotated genes: negative regulation of interferon-alpha production (2); negative regulation of interferon-beta production (8)
